Organism: Homo sapiens
Source: TransmiR v3, literature

Repressed microRNAs (1):
- hsa-mir-21: feedback loop; PMID 18384814

Transcription factor: NFIB (nuclear factor I B)
